Organism: Homo sapiens
Source: miEAA, miRTarBase mature

microRNAs (25):
- hsa-miR-7977
- hsa-miR-6799-5p
- hsa-miR-30b-3p
- hsa-miR-3689a-3p
- hsa-miR-887-5p
- hsa-miR-30c-2-3p
- hsa-miR-3122
- hsa-miR-3689c
- hsa-miR-6513-5p
- hsa-miR-30c-1-3p
- hsa-miR-335-5p
- hsa-miR-383-3p
- hsa-miR-6780a-5p
- hsa-miR-6788-5p
- hsa-miR-6883-5p
- hsa-miR-6779-5p
- hsa-miR-6785-5p
- hsa-miR-1273h-5p
- hsa-miR-6894-5p
- hsa-miR-3689b-3p
- hsa-miR-450a-1-3p
- hsa-miR-149-3p
- hsa-miR-3913-5p
- hsa-miR-7106-5p
- hsa-miR-4728-5p

microRNA set: GCNT4
